# Diseases of carbohydrate metabolism

Organism: Homo sapiens
Source: Harmonizome dataset Reactome Pathways 2024
Set type: pathway
Association: protein-pathway associations from curated pathways
Measurement: association by literature curation

Genes (34):
UBA52, GYS1, G6PC1, ALDOB, GUSB, NHLRC1, GBE1, NAGLU, SLC37A4, GNS, KHK, GAA, LCT, IDS, UBB, GYG2, UBC, RPS27A, GLB1, EPM2A, SI, RPIA, GALNS, IDUA, PPP1R3C,
HYAL1, TALDO1, DCXR, G6PC3, SGSH, HGSNAT, GYS2, GYG1, ARSB

Link: https://reactome.org/PathwayBrowser/#/R-HSA-5663084
